# regulation of somatostatin secretion

Organism: Rattus norvegicus
Source: Gene Ontology annotations
Aspect: biological process
Evidence codes: IEA electronic annotation; ISO sequence orthology

Any process that modulates the rate, frequency, extent of the regulated release of somatostatin from secretory granules in the D cells of the pancreas.

Genes annotated directly (2):
- Cacna1e (calcium voltage-gated channel subunit alpha1 E): acts upstream of or within, ISO
- Kcnk16 (potassium two pore domain channel subfamily K member 16): involved in, IEA; ISO

Further genes annotated to more specific terms (8):
Ffar4, Cckar, Cckbr, Gal, Npy, Sct, Irs1, Adcyap1

Identifier: GO:0090273
Parent terms: is a regulation of peptide hormone secretion
Regulates: regulates somatostatin secretion
Child terms with annotated genes: positive regulation of somatostatin secretion (6); negative regulation of somatostatin secretion (4)
